microRNA set: negative regulation of muscle cell differentiation
Species: Homo sapiens
Database: miEAA, miRPathDB GO Biological process mature

microRNAs (24):
- hsa-miR-200b-3p
- hsa-miR-519c-3p
- hsa-miR-19a-3p
- hsa-miR-185-5p
- hsa-miR-26a-5p
- hsa-miR-19b-3p
- hsa-miR-125a-5p
- hsa-miR-548t-5p
- hsa-miR-140-5p
- hsa-miR-206
- hsa-miR-29b-3p
- hsa-miR-22-3p
- hsa-miR-130a-3p
- hsa-miR-29a-3p
- hsa-miR-30a-3p
- hsa-miR-184
- hsa-miR-9-5p
- hsa-miR-1-3p
- hsa-miR-182-5p
- hsa-miR-126-3p
- hsa-miR-429
- hsa-miR-200a-3p
- hsa-miR-548az-5p
- hsa-miR-34a-5p
